positive regulation of protein kinase activity (GO:0045860)
Caenorhabditis elegans, WormEnrichr library GO Biological Process AutoRIF

Set type: genes linked to the term through PubMed papers that mention both

Genes (30):
- let-60 (Ras protein let-60)
- daf-15 (Raptor N-terminal CASPase-like domain-containing protein)
- C07E3.9 (Phospholipase A2)
- prmt-1 (Protein arginine N-methyltransferase 1)
- aakg-5 (CBS domain-containing protein)
- mpk-1 (Mitogen-activated protein kinase mpk-1)
- cdk-1 (Cyclin-dependent kinase 1)
- aakg-4 (CBS domain-containing protein)
- let-23 (Receptor tyrosine-protein kinase let-23;receptor protein-tyrosine kinase)
- aakg-1 (CBS domain-containing protein)
- nhr-49 (NR LBD domain-containing protein;Nuclear hormone receptor family member nhr-49)
- aakb-1 (5'-AMP-activated protein kinase subunit beta-1)
- lin-3 (EGF-like domain-containing protein;Protein lin-3)
- hsp-90 (Heat shock protein 90)
- egl-1 (Programmed cell death activator egl-1)
- F37A4.5 (Mov34/MPN/PAD-1 family protein)
- pdhk-2 (putative)
- skn-1 (BZIP domain-containing protein;Protein skinhead-1)
- egg-5 (Inactive protein-tyrosine phosphatase egg-5)
- swsn-4 (SWI/SNF chromatin remodeling complex core catalytic subunit swsn-4)
- dkf-1 (Serine/threonine-protein kinase dkf-1)
- pmk-1 (Mitogen-activated protein kinase pmk-1)
- lin-1 (ETS domain-containing protein)
- mbk-2 (Dual specificity tyrosine-phosphorylation-regulated kinase mbk-2)
- age-1 (Phosphatidylinositol 3-kinase age-1)
- egg-4 (Inactive protein-tyrosine phosphatase egg-4)
- mrp-1 (ABC-type glutathione-S-conjugate transporter)
- lin-45 (Raf homolog serine/threonine-protein kinase)
- daf-16 (Forkhead box protein O)
- daf-2 (Insulin-like receptor subunit beta;Protein kinase domain-containing protein;receptor protein-tyrosine kinase)
